Organism: Mus musculus
Source: Alliance of Genome Resources disease annotations
Evidence codes: IEA electronic annotation; TAS traceable author statement

Associated genes (4):
- Kcnq4 (potassium voltage-gated channel, subfamily Q, member 4): implicated via orthology, IEA based on KCNQ (Dme)
- Kcnq5 (potassium voltage-gated channel, subfamily Q, member 5): implicated via orthology, IEA based on KCNQ (Dme)
- Kcnq3 (potassium voltage-gated channel, subfamily Q, member 3): implicated via orthology, IEA based on KCNQ (Dme)
- Kcnq2 (potassium voltage-gated channel, subfamily Q, member 2): implicated, TAS (Kcnq2<tm1.1Lvi>) PMID:32239694 | implicated via orthology, IEA based on KCNQ (Dme), KCNQ2 (Hsa)

Disease: developmental and epileptic encephalopathy 7
A developmental and epileptic encephalopathy characterized by infantile onset of refractory seizures, delayed neurological development, and persistent neurologic abnormalities that has material basis in heterozygous mutation in the KCNQ2 gene on chromosome 20q13.
Identifier: DOID:0080462
Synonyms: DEE7; early infantile epileptic encephalopathy 7; EIEE7; KCNQ2-related epileptic encephalopathy; KCNQ2-related neonatal epileptic encephalopathy
Parent terms: is a early infantile epileptic encephalopathy; is a autosomal dominant disease; is a developmental and epileptic encephalopathy
